Gene set: HELLP Syndrome
Species: Homo sapiens
Database: Enrichr library DisGeNET
Set type: genes associated with a disease
Resource: https://www.disgenet.org

Genes (43):
- F5 (coagulation factor V)
- LEP (leptin)
- VEGFC (vascular endothelial growth factor C)
- CFI (complement factor I)
- PLAU (plasminogen activator, urokinase)
- FASLG (Fas ligand)
- CFH (complement factor H)
- ABCG2 (ATP binding cassette subfamily G member 2 (JR blood group))
- VEGFA (vascular endothelial growth factor A)
- ACTB (actin beta)
- NR3C1 (nuclear receptor subfamily 3 group C member 1)
- LGALS13 (galectin 13)
- PRH2 (proline rich protein HaeIII subfamily 2)
- POTEF (POTE ankyrin domain family member F)
- MBL3P (mannose-binding lectin family member 3, pseudogene)
- TPBG (trophoblast glycoprotein)
- TNF (tumor necrosis factor)
- IL18R1 (interleukin 18 receptor 1)
- TLR2 (toll like receptor 2)
- ERVW-1 (endogenous retrovirus group W member 1, envelope)
- HELLPAR (HELLP associated long non-coding RNA)
- GNB3 (G protein subunit beta 3)
- HSPA4 (heat shock protein family A (Hsp70) member 4)
- F2 (coagulation factor II, thrombin)
- NOS3 (nitric oxide synthase 3)
- EBI3 (Epstein-Barr virus induced 3)
- TGFB3 (transforming growth factor beta 3)
- AHSP (alpha hemoglobin stabilizing protein)
- MAPK14 (mitogen-activated protein kinase 14)
- PAEP (progestagen associated endometrial protein)
- PAH (phenylalanine hydroxylase)
- ADM (adrenomedullin)
- MBL2 (mannose binding lectin 2)
- HPGDS (hematopoietic prostaglandin D synthase)
- CD59 (CD59 molecule (CD59 blood group))
- NOD2 (nucleotide binding oligomerization domain containing 2)
- FAS (Fas cell surface death receptor)
- TLR4 (toll like receptor 4)
- CD46 (CD46 molecule)
- GAPDH (glyceraldehyde-3-phosphate dehydrogenase)
- FLT1 (fms related receptor tyrosine kinase 1)
- CDKN1C (cyclin dependent kinase inhibitor 1C)
- HADHA (hydroxyacyl-CoA dehydrogenase trifunctional multienzyme complex subunit alpha)
